Litocranius walleri: curated Gene Ontology annotations
Source: UniProt-GOA
Evidence codes: ISS sequence or structural similarity

respiratory chain complex IV assembly (biological process, GO:0008535)
- MT-CO3 (Cytochrome c oxidase subunit 3): involved in, ISS

mitochondrial inner membrane (cellular component, GO:0005743)
- MT-CO3: located in, ISS
- MT-CYB (Cytochrome b): located in, ISS

respiratory chain complex IV (cellular component, GO:0045277)
- MT-CO3: part of, ISS

cytochrome-c oxidase activity (molecular function, GO:0004129)
- MT-CO3: enables, ISS
